PMC9528698-NIHMS1835045-supplement-Supp Table 44 3.xlsx-TTN control-Gene TTN
Homo sapiens, Enrichr library Rummagene kinases

Study: PMC9528698
Set type: gene sets mined from supplementary tables of open-access papers
Resource: https://rummagene.com/

Genes (53):
- ACACB (acetyl-CoA carboxylase beta)
- ACTC1 (actin alpha cardiac muscle 1)
- AFF3 (ALF transcription elongation factor 3)
- ANKRD22 (ankyrin repeat domain 22)
- ARRDC3 (arrestin domain containing 3)
- ATP2B4 (ATPase plasma membrane Ca2+ transporting 4)
- CAVIN2 (caveolae associated protein 2)
- CCL4 (C-C motif chemokine ligand 4)
- CCL4L1 (C-C motif chemokine ligand 4 like 1)
- CCL4L2 (C-C motif chemokine ligand 4 like 2)
- CCND3 (cyclin D3)
- CELF2 (CUGBP Elav-like family member 2)
- CHKA (choline kinase alpha)
- CHPT1 (choline phosphotransferase 1)
- CPM (carboxypeptidase M)
- CSGALNACT1 (chondroitin sulfate N-acetylgalactosaminyltransferase 1)
- CSRP3 (cysteine and glycine rich protein 3)
- DEPTOR (DEP domain containing MTOR interacting protein)
- ELMO1 (engulfment and cell motility 1)
- ELOVL7 (ELOVL fatty acid elongase 7)
- FKBP5 (FKBP prolyl isomerase 5)
- FLT3 (fms related receptor tyrosine kinase 3)
- GAB1 (GRB2 associated binding protein 1)
- GFOD1 (Gfo/Idh/MocA-like oxidoreductase domain containing 1)
- INPP4B (inositol polyphosphate-4-phosphatase type II B)
- INSR (insulin receptor)
- LHFPL6 (LHFPL tetraspan subfamily member 6)
- MB (myoglobin)
- MS4A4A (membrane spanning 4-domains A4A)
- MS4A4E (membrane spanning 4-domains A4E)
- MT-ND3 (mitochondrially encoded NADH dehydrogenase 3)
- MYL2 (myosin light chain 2)
- NHSL1 (NHS like 1)
- NPPA (natriuretic peptide A)
- OGFRL1 (opioid growth factor receptor like 1)
- PDE3B (phosphodiesterase 3B)
- PDK4 (pyruvate dehydrogenase kinase 4)
- PHLPP1 (PH domain and leucine rich repeat protein phosphatase 1)
- PRKCH (protein kinase C eta)
- PSTPIP2 (proline-serine-threonine phosphatase interacting protein 2)
- RORA (RAR related orphan receptor A)
- SEMA3C (semaphorin 3C)
- SORT1 (sortilin 1)
- SRGAP1 (SLIT-ROBO Rho GTPase activating protein 1)
- SRGAP2 (SLIT-ROBO Rho GTPase activating protein 2)
- TENM4 (teneurin transmembrane protein 4)
- TMC7 (transmembrane channel like 7)
- TNNT2 (troponin T2, cardiac type)
- TSC22D3 (TSC22 domain family member 3)
- WASHC2A (WASH complex subunit 2A)
- WASHC2C (WASH complex subunit 2C)
- ZBTB16 (zinc finger and BTB domain containing 16)
- ZC3H12D (zinc finger CCCH-type containing 12D)
